# GOBP_POSITIVE_REGULATION_OF_NEURON_PROJECTION_REGENERATION

Organism: Mus musculus
Source: MSigDB 2026.2.Mm, GO biological process

positive regulation of neuron projection regeneration

Members (17):
- Bdnf (brain derived neurotrophic factor)
- Braf (B-Raf proto-oncogene, serine/threonine kinase)
- Cntf (ciliary neurotrophic factor)
- Fkbp1b (FK506 binding protein 1b)
- Flna (filamin, alpha)
- Grn (granulin)
- Hgf (hepatocyte growth factor)
- Igf1r (insulin-like growth factor I receptor)
- Lrp1 (low density lipoprotein receptor-related protein 1)
- Ndel1 (nudE neurodevelopment protein 1 like 1)
- Nrg1 (neuregulin 1)
- Ntrk3 (neurotrophic tyrosine kinase, receptor, type 3)
- Ptn (pleiotrophin)
- Pum2 (pumilio RNA-binding family member 2)
- Rtn4 (reticulon 4)
- Scarf1 (scavenger receptor class F, member 1)
- Stk24 (serine/threonine kinase 24)

Exact source: GO:0070572
